Organism: Canis lupus familiaris
Source: Gene Ontology annotations
Aspect: biological process
Evidence codes: IEA electronic annotation

Genes annotated directly (1):
- CNTNAP4 (contactin associated protein family member 4): involved in, IEA

Further genes annotated to more specific terms (2):
- ARRB2 (arrestin beta 2)
- PMCH (pro-melanin concentrating hormone)

GO term: regulation of synaptic transmission, dopaminergic
Any process that modulates the frequency, rate or extent of dopaminergic synaptic transmission, the process of communication from a neuron to another neuron across a synapse using the neurotransmitter dopamine.
Identifier: GO:0032225
Parent terms: is a modulation of chemical synaptic transmission
Regulates: regulates synaptic transmission, dopaminergic
Child terms with annotated genes: positive regulation of synaptic transmission, dopaminergic (1); negative regulation of synaptic transmission, dopaminergic (1)
